Organism: Homo sapiens
Source: Harmonizome dataset TargetScan Predicted Nonconserved microRNA Targets
Set type: microRNA
Association: target gene-microRNA associations predicted using nonconserved miRNA seed sequences
Measurement: association by computational motif search

Genes (80):
- PABPC3 (poly(A) binding protein cytoplasmic 3)
- GYPC (glycophorin C (Gerbich blood group))
- PROZ (protein Z, vitamin K dependent plasma glycoprotein)
- ZNF16 (zinc finger protein 16)
- SMO (smoothened, frizzled class receptor)
- RAB14 (RAB14, member RAS oncogene family)
- FGF9 (fibroblast growth factor 9)
- CD99L2 (CD99 molecule like 2)
- CBX7 (chromobox 7)
- FRY (FRY microtubule binding protein)
- L2HGDH (L-2-hydroxyglutarate dehydrogenase)
- CD2 (CD2 molecule)
- FGFR2 (fibroblast growth factor receptor 2)
- KRTAP2-1 (keratin associated protein 2-1)
- CTPS1 (CTP synthase 1)
- ITGB1 (integrin subunit beta 1)
- SFTPA2 (surfactant protein A2)
- IL17D (interleukin 17D)
- DKK3 (dickkopf Wnt signaling pathway inhibitor 3)
- HCFC1 (host cell factor C1)
- TRIM7 (tripartite motif containing 7)
- UBAC2 (UBA domain containing 2)
- FOXE1 (forkhead box E1)
- WDR59 (WD repeat domain 59)
- CCDC92 (coiled-coil domain containing 92)
- RHPN1 (rhophilin Rho GTPase binding protein 1)
- RAC1 (Rac family small GTPase 1)
- PRRT1 (proline rich transmembrane protein 1)
- LOXL3 (lysyl oxidase like 3)
- DLL1 (delta like canonical Notch ligand 1)
- ZFP36L2 (ZFP36 like 2 zinc finger CCCH-type)
- ZNF557 (zinc finger protein 557)
- GPR15LG (G protein-coupled receptor 15 ligand)
- RHOBTB1 (Rho related BTB domain containing 1)
- DNAJB12 (DnaJ heat shock protein family (Hsp40) member B12)
- TGOLN2 (trans-golgi network protein 2)
- ADCY1 (adenylate cyclase 1)
- MROH6 (maestro heat like repeat family member 6)
- CRK (CRK proto-oncogene, adaptor protein)
- DOCK9 (dedicator of cytokinesis 9)
- CALML3 (calmodulin like 3)
- PHOX2B (paired like homeobox 2B)
- PDIK1L (PDLIM1 interacting kinase 1 like)
- MGRN1 (mahogunin ring finger 1)
- SLC14A1 (solute carrier family 14 member 1 (Kidd blood group))
- TNRC6C (trinucleotide repeat containing adaptor 6C)
- COX7A2 (cytochrome c oxidase subunit 7A2)
- ZNF667 (zinc finger protein 667)
- RAB6B (RAB6B, member RAS oncogene family)
- UAP1L1 (UDP-N-acetylglucosamine pyrophosphorylase 1 like 1)
- ESRRA (estrogen related receptor alpha)
- TSPAN5 (tetraspanin 5)
- ZNF490 (zinc finger protein 490)
- GPR39 (G protein-coupled receptor 39)
- DNMT3A (DNA methyltransferase 3 alpha)
- CAMK2A (calcium/calmodulin dependent protein kinase II alpha)
- SH2D4B (SH2 domain containing 4B)
- AKIRIN2 (akirin 2)
- ADIPOR2 (adiponectin receptor 2)
- SMYD4 (SET and MYND domain containing 4)
- CREM (cAMP responsive element modulator)
- CDON (cell adhesion associated, oncogene regulated)
- HS6ST2 (heparan sulfate 6-O-sulfotransferase 2)
- VSIR (V-set immunoregulatory receptor)
- RCN2 (reticulocalbin 2)
- LGALSL (galectin like)
- KLHL29 (kelch like family member 29)
- ACOX3 (acyl-CoA oxidase 3, pristanoyl)
- ASXL1 (ASXL transcriptional regulator 1)
- TMOD1 (tropomodulin 1)
- KCNN3 (potassium calcium-activated channel subfamily N member 3)
- VLDLR (very low density lipoprotein receptor)
- NUBP1 (NUBP iron-sulfur cluster assembly factor 1, cytosolic)
- C15orf62 (chromosome 15 open reading frame 62)
- TAS2R16 (taste 2 receptor member 16)
- POLR2F (RNA polymerase II, I and III subunit F)
- TMEM156 (transmembrane protein 156)
- JMJD6 (jumonji domain containing 6, arginine demethylase and lysine hydroxylase)
- ADRB2 (adrenoceptor beta 2)
- NRK (Nik related kinase)

Gene set: hsa-miR-423-3p
Link: http://www.targetscan.org/cgi-bin/targetscan/vert_70/targetscan.cgi?mirg=hsa-miR-423-3p
